Organism: Homo sapiens
Source: Harmonizome dataset GDSC Cell Line Gene Expression Profiles
Set type: cell line
Association: gene-cell line associations by differential expression of gene across cell lines
Measurement: gene expression by microarray

High expression (57):
PSORS1C2 RNPEP KLK5 KLK6 CD2AP MRPL33 SERPINB1 GCLM ADAMTSL4 TNFRSF21 IDH1 INHBB ACTN4 CENPA LRRC61 SLC4A1AP PPP1R11 CLIP4 DDX47 PPBP GPSM2 CHMP2A ALPP ZNF165 SLC25A24
ERBIN KRT81 GABRP IL1RN PRRG1 NMU GCLC RNF39 CST6 PDZD2 SPANXC PSMG2 MUC4 HFE SLC35A2 AKR1B10 NDRG3 PRDM10 PIGF ACOT13 EZR R3HDM2 MON2 PDIA4 C4BPB
TGM2 PRSS23 ACBD3 VAPA ACAT2 PIP4K2C CIAO1

Low expression (278):
BLMH, ECHDC1, HSPA13, CENPO, GHRHR, CACNA1D, LEFTY1, BCL2L10, USP25, LAG3, TRPC3, BATF3, PHF7, CPA2, SUV39H2, KCTD5, KLF12, HOXA4, FEV, PDE10A, EPC1, TSEN2, CEND1, CRTC1, CNKSR2,
SRSF5, BTG3, RLBP1, TM4SF20, RHBDD3, SLC1A2, SFRP1, ITGA2B, CELP, PIGQ, TEX264, RNF34, LRP3, KIR2DL2, PPY2P, RABEP2, SCAMP5, IL26, KCNMA1, STX18, MMP16, CHRNA10, NOL9, PDLIM3, SLC28A3,
PUS3, ECEL1, ETFDH, MATN1, FGF4, PKD1, ZNF79, NKX2-1, MYCT1, KAT6B, PRKAB1, PIP5K1B, A4GALT, AMPD1, ABCG1, SIX1, RNASE3, PRKAR2B, NCAM2, GAD2, HESX1, MAGEB3, GVINP1, KLF13, NDP,
TOE1, CPNE6, BEX4, CUBN, PSAT1, LUZP2, HHLA2, SYNPO2L, NLGN1, OR2S2, LDB1, CA3, MAT2A, HECW1, HPS6, EDC4, SLC28A1, DGCR5, KNL1, ASMTL, MUTYH, DNAJA4, IFNA5, CHD2, EFNA5,
KCND3, CCDC87, FGF7, LPAR3, KRT76, COQ4, HEYL, PLAU, YJU2B, XCL1, MAX, TEX14, ATP1A2, SLC14A2, APOA2, MYO7B, SPN, ZEB2, ADAM23, RTEL1, SLCO1C1, CIRBP, ACTR8, HHLA1, ATP8B2,
RAPGEF1, EFNB1, KIRREL1, DNASE1L1, SERPINA7, SALL1, MSH3, LRRC3, FBXO42, MC5R, LRRC17, ZNF764, MGAT4C, TPTE, COL6A2, TACR2, OCA2, AVPR2, HTR3B, KMO, SDK1, TIMM44, NGB, PKNOX1, ZNF671,
ZNF280B, KLRF1, CMKLR1, VASH1, CORO2B, ENTPD2, COLGALT2, ADARB2, COMMD1, SMG7-AS1, CACNA1E, CXCL9, TMPRSS6, IL21R, MAP1A, VASH2, FOLR2, PHYHIP, RRP8, CD79B, SLC11A1, PPEF2, MAB21L2, PCBP3, FOXN3,
LIMK2, CUX2, SFTPB, SLC6A7, BACH2, ASNSD1, PGC, TRH, KCNH4, GPR4, INPP5B, CD84, SLC26A10P, NDUFA6, EN2, KCNK13, CCNJL, PCDHB8, FKBP11, RABGEF1, SLIT2, GGA2, OPCML, ADCY1, CHAT,
REN, GJB1, CD81, RBM12, PABPN1, PPFIA4, TMEM121, NXF1, CD1B, ETV1, KIAA1614, PLA2G2A, CGGBP1, ASCL3, OR3A3, SFPQ, CHRND, CRYM, OR2H2, ARFGAP1, ZNF358, CHD9, GBX2, OR3A1, GRK1,
CRYBB1, TFIP11, CCL21, IVD, MAU2, NEFH, ECM2, TMPRSS5, CDH15, INSRR, TNPO2, GPR132, ETS1, EML3, APOA4, CMTM8, SMO, CYP4A11, YTHDF2, GRIP1, SHPRH, GRM2, YJU2, PPEF1, TREH,
CYSLTR2, PRG3, GLP1R, MUC13, BRD1, PKP1, GNG3, CAMK1G, ZBED1, IRX5, CYP11B2, DLG2, PALB2, ANOS1, KCNJ4, NCDN, UBIAD1, S100A1, RCL1, SLC9A3, INE1, JUND, KLHL1, MUC5AC, BTNL3,
RPS4Y1, AFF3, DKK2

Set: TGBC1TKB
A immortal human cell line cell that has the characteristics: Japanese gallbadder carcinoma metastated to lymph node from the same patient of TGBC2TKB. Cell growth is slow. (Cell Line Ontology, CLO_0050019)
